Organism: Mus musculus
Source: Gene Ontology annotations
Aspect: cellular component
Evidence codes: IBA biological aspect of ancestor; IEA electronic annotation; ISO sequence orthology

Genes annotated directly (3):
- Fig4 (FIG4 phosphoinositide 5-phosphatase): part of, IEA; ISO
- Vac14 (Vac14 homolog (S. cerevisiae)): part of, IEA; IBA; ISO
- Pikfyve (phosphoinositide kinase, FYVE type zinc finger containing): part of, ISO

GO term: PAS complex
A phosphatidylinositol kinase complex that contains a phosphatidylinositol-3-phosphate 5-kinase subunit (Fab1p in yeast; PIKFYVE in mammals), a kinase activator, and a phosphatase, and may also contain additional proteins; it is involved in regulating the synthesis and turnover of phosphatidylinositol 3,5-bisphosphate. In mammals the complex is composed of PIKFYVE, FIG4 and VAC14. In yeast it is composed of Atg18p, Fig4p, Fab1p, Vac14p and Vac7p.
Identifier: GO:0070772
Parent terms: is a transferase complex, transferring phosphorus-containing groups; is a membrane protein complex; part of vacuolar membrane
